Organism: Homo sapiens
Source: Harmonizome dataset COMPARTMENTS Text-mining Protein Localization Evidence Scores
Set type: cellular component
Association: protein-cellular component associations from automated text-mining of biomedical literature
Measurement: association by text-mining

Genes (43):
STRIP2, STRN, STRIP1, STRN4, MAP4K2, STK24, SIKE1, SLMAP, FGFR1OP2, STRN3, CACYBP, MOB1B, STK26, MOB1A, PTPA, CTTNBP2, PDCD10, SIAH1, S100A6, GOLGA2, STK3, MINK1, PPP2CA, STK25, HAT1,
SKP1, PPP6C, PPP3CC, PPP5C, PPP2CB, PPP3CB, PPEF1, PPP3CA, PPP1CB, PPP1CC, PPP4C, PPP1CA, STK11, SP100, SOX2, NANOG, DNMT3B, CTTN

Gene list: far/sin/stripak complex
A conserved protein phosphatase type 2A complex which contains a protein phosphatase type 2A, a protein phosphatase regulatory subunit, a striatin, an FHA domain protein and other subunits (at least six proteins). In fission yeast this complex negatively regulate the septation initiation network at the spindle pole body. (Gene Ontology, GO_0090443)
